Organism: Homo sapiens
Source: KEA3, Cheng.KSIN library
Content: kinase-substrate interactions compiled by Cheng and colleagues

Substrates (7):
CAMK2A, EIF4G3, HDAC5, HDAC9, LIPE, MYL9, RPS19

Kinase: CAMK1 (calcium/calmodulin dependent protein kinase I)
